Gene set: Natural killer cell receptor-like, C-type lectin-like domain
Species: Homo sapiens
Database: Enrichr library InterPro Domains 2019
Set type: genes whose proteins contain a domain or belong to a family
Resource: https://www.ebi.ac.uk/interpro/

Genes (23):
- CD69 (CD69 molecule)
- CLEC12A (C-type lectin domain family 12 member A)
- CLEC12B (C-type lectin domain family 12 member B)
- CLEC1A (C-type lectin domain family 1 member A)
- CLEC1B (C-type lectin domain family 1 member B)
- CLEC2A (C-type lectin domain family 2 member A)
- CLEC2B (C-type lectin domain family 2 member B)
- CLEC2D (C-type lectin domain family 2 member D)
- CLEC2L (C-type lectin domain family 2 member L)
- CLEC5A (C-type lectin domain containing 5A)
- CLEC7A (C-type lectin domain containing 7A)
- CLEC9A (C-type lectin domain containing 9A)
- KLRB1 (killer cell lectin like receptor B1)
- KLRC1 (killer cell lectin like receptor C1)
- KLRC2 (killer cell lectin like receptor C2)
- KLRC3 (killer cell lectin like receptor C3)
- KLRD1 (killer cell lectin like receptor D1)
- KLRF1 (killer cell lectin like receptor F1)
- KLRF2 (killer cell lectin like receptor F2)
- KLRG1 (killer cell lectin like receptor G1)
- KLRG2 (killer cell lectin like receptor G2)
- KLRK1 (killer cell lectin like receptor K1)
- OLR1 (oxidized low density lipoprotein receptor 1)
